Organism: Homo sapiens
Source: Harmonizome dataset GO Biological Process Annotations
Set type: biological process
Association: gene-biological process associations from curated gene annotations
Measurement: association by literature curation

Genes (25):
CELF3, CELF4, DAZAP1, ERN1, HMX2, HNRNPLL, HSPA8, LMNTD2, OBI1, PIK3R1, POLR2A, PRPF19, RBM20, RBM22, RBMX, SETX, SF3B4, SLC39A5, SNRNP70, SNW1, THRAP3, TRA2B, U2AF2, ZFP64, ZPR1

Set: positive regulation of rna splicing
Any process that activates or increases the frequency, rate or extent of RNA splicing. (Gene Ontology, GO_0033120)
Link: http://amigo.geneontology.org/amigo/term/GO:0033120
